Disease: Netherton syndrome
Species: Rattus norvegicus
Database: Alliance of Genome Resources disease annotations
Description: A skin disease that is characterized by chronic skin inflammation, trichorrhexis invaginata, atopic dermatitis and has material basis in mutations in the SPINK5 gene resulting in reduced capacity to inhibit serine proteases expressed in the skin.
Identifier: DOID:0050474
Synonyms: Comel-Netherton syndrome; ichthyosiform erythroderma with hypotrichosis and hyper-IgE; ICHTHYOSIS LINEARIS CIRCUMFLEXA; NETH; Netherton disease; NS
Parent terms: is a autosomal recessive congenital ichthyosis; is a syndrome; is a Multiple Abnormalities
Evidence codes: IEA electronic annotation

Associated genes (3):
- Gba1 (glucosylceramidase beta 1): marker via orthology, IEA based on GBA1 (Hsa)
- Klk5 (kallikrein related-peptidase 5): implicated via orthology, IEA based on KLK5 (Hsa)
- Spink5 (serine peptidase inhibitor, Kazal type 5): marker via orthology, IEA based on SPINK5 (Hsa) | implicated via orthology, IEA based on SPINK5 (Hsa), Spink5 (Mmu)
